Gene list: GOBP_PROTEIN_DEUBIQUITINATION
Species: Mus musculus
Database: MSigDB 2026.2.Mm, GO biological process
Description: protein deubiquitination
Exact source: GO:0016579

Members (113):
Crebbp, Usp17ld, Usp32, Usp14, Nlrp4a, Itch, Otud1, Cyld, Stambpl1, Otud5, Psmd14, Usp9y, Usp13, Src, Nop53, Otud6a, Atxn3, Usp31, Otub1, Usp30, Otud4, Usp26, Usp3, Usp28, Usp4,
Usp5, Usp21, Spata2, Stambp, Otulinl, Zranb1, Abraxas2, Usp18, Uchl3, Usp49, Cdk1, Usp16, Otub2, Otulin, Usp44, Vcpip1, Usp42, Brcc3dc, Mindy3, Nlrp4e, Brcc3, Ubxn1, Usp17la, Usp47, Trim14,
Shmt2, Usp15, Usp46, Uchl4, Josd2, Usp10, Usp11, Usp37, Usp50, Usp39, Otud7b, Uchl5, Nlrp4f, Srms, Usp54, Uchl1, Trim21, Usp9x, Yod1, Usp33, Usp25, Usp12, Usp36, Usp34, G3bp1,
Usp17lb, Vcp, Usp19, Usp51, Usp17le, Otud7a, Tank, Zc3h12a, Mindy4, Usp45, Usp40, Cdc20, Usp27x, Usp7, Otud6b, Usp22, Kdf1, Fam170a, Usp29, Usp1, Usp2, Usp20, Josd1, Nlrp4b, Bap1,
Usp24, Usp43, Nlrp4c, Usp8, Park7, Otud3, Usp17lc, Dnajb2, Tnfaip3, Usp48, Usp35, Usp38, Tnip1
